NONHSAG041118
Homo sapiens, miEAA, NPInter mature

microRNAs (4):
hsa-miR-29a-5p, hsa-miR-29b-2-5p, hsa-miR-485-3p, hsa-miR-6884-5p
